Organism: Homo sapiens
Source: Harmonizome

## optic chiasma development
The developmental process pertaining to the progression of the optic chiasm from its initial formation to the mature structure. The process begins when the pathfinding of the axons of the developing optic nerve cause some axons to cross at the midline of the brain and ends when the axons are mature. (Gene Ontology, GO_0061360)
Genes: PAX2

## heme o metabolic process
The chemical reactions and pathways involving heme O, a derivative of heme containing a 17-carbon hydroxyethylfarnesyl side chain at position 8 of the tetrapyrrole macrocycle. (Gene Ontology, GO_0048033)
Genes: COX10

## regulation of pre-mirna processing
Any process that modulates the frequency, rate or extent of pre-microRNA processing. (Gene Ontology, GO_2000631)
Genes: BCDIN3D

## nucleologenesis
A cellular process that results in the biosynthesis of constituent macromolecules, assembly, and arrangement of constituent parts of a nucleolus, a small, dense body one or more of which are present in the nucleus of eukaryotic cells. (Gene Ontology, GO_0017126)
Genes: POLR1B

## halogenated hydrocarbon metabolic process
The chemical reactions and pathways involving halogenated hydrocarbons, any hydrocarbon with one or more halogen atoms attached to it. Halogens include fluorine, chlorine, bromine and iodine. (Gene Ontology, GO_0042197)
Genes: CYP2F1

## primary prostatic bud elongation
The increase in size of the prostatic bud as it forms. (Gene Ontology, GO_0060516)
Genes: SHH

## olfactory lobe development
The progression of the olfactory lobe over time from its initial formation until its mature state. The olfactory lobe is the area of the brain that process the neural inputs for the sense of smell. (Gene Ontology, GO_0021988)
Genes: HTT, SEMA7A

## proepicardium development
The progression of the proepicardium from its formation to the mature structure. The proepicardium is an outpouching of the septum transversum. (Gene Ontology, GO_0003342)
Genes: NKX2-5, ZFP36L1

## negative regulation of hypersensitivity
Any process that stops, prevents, or reduces the frequency, rate, or extent of hypersensitivity. (Gene Ontology, GO_0002884)
Genes: IL20RB

## negative regulation of dermatome development
Any process that decreases the rate, frequency, or extent of the progression of the dermatome over time, from its initial formation to the mature structure. The dermatome is the portion of a somite that will form skin. (Gene Ontology, GO_0061185)
Genes: SFRP2

## sorbitol metabolic process
The chemical reactions and pathways involving sorbitol (D-glucitol), one of the ten stereoisomeric hexitols. It can be derived from glucose by reduction of the aldehyde group. (Gene Ontology, GO_0006060)
Genes: SORD

## ammon gyrus development
The process whose specific outcome is the progression of the ammon gyrus over time, from its formation to the mature structure. The ammon gyrus, often subdivided into the CA1 and CA3 regions, is one of the two interlocking gyri of the hippocampus that is rich in large pyramidal neurons. (Gene Ontology, GO_0021541)
Genes: LRP8

## thiamine diphosphate metabolic process
The chemical reactions and pathways involving thiamine diphosphate, a derivative of thiamine (vitamin B1) which acts as a coenzyme in a range of processes including the Krebs cycle. (Gene Ontology, GO_0042357)
Genes: THTPA, TPK1

## cuticle development
The chemical reactions and pathways resulting in the formation of a cuticle, the outer layer of some animals and plants, which acts to prevent water loss. (Gene Ontology, GO_0042335)
Genes: DUOX1, DUOX2, TMEM79

## u4 snrna 3'-end processing
Any process involved in forming the mature 3' end of a U4 snRNA molecule. (Gene Ontology, GO_0034475)
Genes: EXOSC2, EXOSC3

## ascending thin limb development
The process whose specific outcome is the progression of an ascending thin limb over time, from its formation to the mature structure. The ascending thin limb is a segment of a nephron tubule lying in the inner medulla that is permeable to ions but not to water and has a simple epithelium; active transepithelial solute transport is absent. (Gene Ontology, GO_0072021)
Genes: PKD1, PKD2, POU3F3, UMOD

## adenohypophysis development
The progression of the adenohypophysis over time from its initial formation until its mature state. The adenohypophysis is the anterior part of the pituitary. It secretes a variety of hormones and its function is regulated by the hypothalamus. (Gene Ontology, GO_0021984)
Genes: DRD2, GHRH, GSX1, HES1, SLC6A3, SOX2

## dna hypermethylation
An increase in the epigenetic methylation of cytosine and adenosine residues in DNA. (Gene Ontology, GO_0044026)
Genes: DNMT3A, GSK3A, GSK3B, SPI1

## metanephric loop of henle development
The process whose specific outcome is the progression of the metanephric loop of Henle over time, from its formation to the mature structure. The metanephric loop of Henle is a metanephric nephron tubule that connects the proximal convoluted tubule to the distal convoluted tubule in the metanephros. (Gene Ontology, GO_0072236)
Genes: POU3F3, WNT7B

## threonine catabolic process
The chemical reactions and pathways resulting in the breakdown of threonine (2-amino-3-hydroxybutyric acid), a polar, uncharged, essential amino acid found in peptide linkage in proteins. (Gene Ontology, GO_0006567)
Genes: GCAT, SDS, SDSL

## cytoplasmic microtubule depolymerization
The removal of tubulin heterodimers from one or both ends of a cytoplasmic microtubule. (Gene Ontology, GO_0010938)
Genes: KIF19

## pharynx development
The biological process whose specific outcome is the progression of a pharynx from an initial condition to its mature state. The pharynx is the part of the digestive system immediately posterior to the mouth. (Gene Ontology, GO_0060465)
Genes: FOXE1, TBX2

## establishment of anatomical structure orientation
The process that determines the orientation of an anatomical structure with reference to an axis. (Gene Ontology, GO_0048560)
Genes: IRX4, TTC8

## endoplasmic reticulum localization
Any process in which endoplasmic reticulum is transported to, and/or maintained in, a specific location within the cell. (Gene Ontology, GO_0051643)
Genes: MYO5A

## endothelial cell-cell adhesion
The attachment of an endothelial cell to another endothelial cell via adhesion molecules. (Gene Ontology, GO_0071603)
Genes: CYP1B1, JUP, THBS4

## hepatic duct development
The progression of the hepatic duct over time, from its formation to the mature structure. The hepatic duct is the duct that leads from the liver to the common bile duct. (Gene Ontology, GO_0061011)
Genes: HHEX

## mitral valve development
The progression of the mitral valve over time, from its formation to the mature structure. (Gene Ontology, GO_0003174)
Genes: GJA5

## regulation of collagen binding
Any process that modulates the frequency, rate or extent of collagen binding. (Gene Ontology, GO_0033341)
Genes: GTPBP4, ITGA2

## xylulose metabolic process
The chemical reactions and pathways involving xylulose, the ketopentose threo-2-pentulose. (Gene Ontology, GO_0005997)
Genes: DCXR, TALDO1, TKT, XYLB

## glucosamine metabolic process
The chemical reactions and pathways involving glucosamine (2-amino-2-deoxyglucopyranose), an aminodeoxysugar that occurs in combined form in chitin. (Gene Ontology, GO_0006041)
Genes: GFPT1, GNPDA1, GNPNAT1, PGM3


Collection: GO Biological Process Annotations 2015
